acyltransferase activity
Pseudomonas aeruginosa PAO1, Gene Ontology annotations

Catalysis of the transfer of an acyl group from one compound (donor) to another (acceptor).

Identifier: GO:0016746
Synonyms: transferase activity, transferring acyl groups
Parent terms: is a transferase activity
Child terms with annotated genes: acyltransferase activity, transferring groups other than amino-acyl groups (108); aminoacyltransferase activity (5); acyltransferase activity, acyl groups converted into alkyl on transfer (5); amino acid acyltransferase activity (7)
Aspect: molecular function
Evidence codes: IBA biological aspect of ancestor; IDA direct assay; IEA electronic annotation

Genes annotated directly (8):
- PA0011 (lipid A biosynthesis lauroyl acyltransferase): enables, IBA
- PA0249 (acetyltransferase): enables, IBA
- PA3242 (lipid A biosynthesis lauroyl acyltransferase): enables, IBA; IEA
- algI (alginate o-acetylase AlgI): enables, IEA; IBA
- wbpD (UDP-2-acetamido-3-amino-2,3-dideoxy-D-glucuronate N-acetyltransferase): enables, IDA PMID:19348502
- pqsD (3-oxoacyl-ACP synthase): enables, IDA PMID:18728009; IEA
- PA1016 (thiolase): enables, IEA; IBA
- pta (phosphate acetyltransferase): enables, IEA; IBA

Genes annotated directly: enables, IEA (35):
aceF, atoB, bkdB, fabB, fabF1, fabF2, fabH, fadA, lipB, lptA, PA0098, PA0358, PA0461, PA0834, PA1736, PA2537, PA2553, PA2940, PA3267, PA3286, PA3415, PA3454, PA3589, PA3925, PA4351,
PA4636, PA4785, PA5174, pcaF, phaC1, phaC2, plsB, pqsB, pqsC, sucB

Further genes annotated to more specific terms (84):
PA5475, prpC, PA4794, PA1125, PA3945, PA3157, pslL, PA3127, lpxD, lpxA, PA5238, dapD, aat, PA0920, PA2873, PA2455, PA5144, PA4978, lnt, PA2105, plsX, PA3270, PA3302, PA2544, glmU,
PA1197, cdhC, PA0115, argA, leuA, PA0478, PA2631, PA1217, PA1062, fabD, PA4827, rhlI, PA1377, PA0581, PA4788, PA3944, PA3460, PA2271, aruF, metXS, PA4866, PA2578, PA0812, PA4286, pauA,
PA4026, PA1943, PA2618, PA5433, gltA, glcB, PA4368, PA1749, rimJ, bioF, PA0483, PA0214, PA5432, PA3853, PA5458, cysE, PA4534, PA3248, PA3368, PA4166, argJ, rimI, PA1428, lasI, PA1472,
cat, PA1885, PA4114, PA0711, aruG, PA4863, PA4338, gcp, PA4350
